# anion:anion antiporter activity

Organism: Homo sapiens
Source: Harmonizome dataset GO Molecular Function Annotations
Set type: molecular function
Association: gene-molecular function associations from curated gene annotations
Measurement: association by literature curation

Catalysis of the transfer of a solute or solutes from one side of a membrane to the other according to the reaction: anion A(out) + anion B(in) = anion A(in) + anion B(out). (Gene Ontology, GO_0015301)

Genes (24):
SLC22A11 SLC22A6 SLC22A8 SLC22A9 SLC25A11 SLC25A6 SLC26A1 SLC26A11 SLC26A3 SLC26A6 SLC26A7 SLC26A8 SLC26A9 SLC4A1 SLC4A10 SLC4A11 SLC4A2 SLC4A3 SLC4A4 SLC4A5 SLC4A7 SLC4A8 SLC4A9 SLC7A11

Link: http://amigo.geneontology.org/amigo/term/GO:0015301
